Organism: Homo sapiens
Source: miEAA, miRTarBase mature

microRNAs (58):
hsa-miR-101-3p hsa-miR-103a-3p hsa-miR-107 hsa-miR-128-3p hsa-miR-1302 hsa-miR-1303 hsa-miR-144-3p hsa-miR-155-3p hsa-miR-155-5p hsa-miR-16-5p hsa-miR-182-3p hsa-miR-182-5p hsa-miR-190a-3p hsa-miR-197-3p hsa-miR-203a-3p hsa-miR-2052 hsa-miR-223-3p hsa-miR-223-5p hsa-miR-24-3p hsa-miR-25-3p hsa-miR-27a-3p hsa-miR-296-3p hsa-miR-3122 hsa-miR-3192-5p hsa-miR-32-5p
hsa-miR-3529-3p hsa-miR-363-3p hsa-miR-367-3p hsa-miR-379-3p hsa-miR-380-3p hsa-miR-384 hsa-miR-3913-5p hsa-miR-411-3p hsa-miR-4252 hsa-miR-4298 hsa-miR-4328 hsa-miR-4425 hsa-miR-4495 hsa-miR-4639-5p hsa-miR-4698 hsa-miR-4701-5p hsa-miR-5011-5p hsa-miR-503-5p hsa-miR-510-3p hsa-miR-548ag hsa-miR-548ai hsa-miR-548ba hsa-miR-5694 hsa-miR-570-5p hsa-miR-579-3p
hsa-miR-588 hsa-miR-590-3p hsa-miR-656-3p hsa-miR-664b-3p hsa-miR-6823-5p hsa-miR-770-5p hsa-miR-92a-1-5p hsa-miR-92a-3p

microRNA set: FBXW7
